Disease: intellectual developmental disorder, X-linked, with panhypopituitarism
Species: Homo sapiens
Database: GenCC gene-disease validity submissions
Identifier: MONDO:0010252

Genes (1):
- SOX3 (SRY-box transcription factor 3): limited (x-linked, Ambry Genetics); definitive (x-linked, G2P) PMID:8826446
